QL.ap nucleus
Caenorhabditis elegans, Alliance of Genome Resources curated wild-type expression

nucleus of pedigree QL.ap

Identifier: WBbt:0002622
Parent terms: is a continuant; is a nucleus; is a Nucleus; part of PQR

Genes expressed here (2):
- egl-13 (HMG box domain-containing protein;Transcription factor egl-13): (Nematoda Life Stage, in situ reporter) PMID:23946438
- egl-46 (Transcription factor egl-46): (Nematoda Life Stage, in situ reporter) PMID:23946438
